Organism: Homo sapiens
Source: miEAA, miRWalk GO mature

microRNAs (89):
hsa-miR-346, hsa-miR-215-5p, hsa-miR-135a-5p, hsa-miR-296-3p, hsa-miR-140-5p, hsa-miR-372-3p, hsa-miR-222-3p, hsa-miR-744-5p, hsa-miR-224-5p, hsa-miR-146a-5p, hsa-miR-99b-5p, hsa-miR-1-3p, hsa-miR-125b-5p, hsa-miR-615-3p, hsa-miR-20a-5p, hsa-miR-146b-3p, hsa-miR-26b-5p, hsa-miR-30a-5p, hsa-miR-503-5p, hsa-miR-130b-3p, hsa-miR-146b-5p, hsa-miR-16-5p, hsa-miR-199b-5p, hsa-miR-200b-3p, hsa-miR-484,
hsa-miR-26a-2-3p, hsa-let-7c-5p, hsa-miR-126-3p, hsa-miR-205-5p, hsa-miR-155-5p, hsa-miR-200c-3p, hsa-miR-100-5p, hsa-miR-302d-3p, hsa-miR-34c-5p, hsa-miR-505-3p, hsa-miR-34a-5p, hsa-miR-138-5p, hsa-miR-21-5p, hsa-miR-106a-5p, hsa-let-7b-5p, hsa-miR-92a-3p, hsa-miR-10a-5p, hsa-miR-193b-3p, hsa-miR-15b-5p, hsa-miR-19a-3p, hsa-miR-361-5p, hsa-miR-192-5p, hsa-miR-19b-1-5p, hsa-miR-19b-3p, hsa-miR-17-5p,
hsa-miR-331-3p, hsa-let-7e-5p, hsa-miR-10b-5p, hsa-miR-93-5p, hsa-miR-130b-5p, hsa-miR-23b-3p, hsa-miR-203a-3p, hsa-miR-149-5p, hsa-miR-33a-5p, hsa-miR-320a-3p, hsa-miR-26a-5p, hsa-miR-181c-5p, hsa-miR-29a-3p, hsa-miR-150-5p, hsa-miR-106b-5p, hsa-miR-93-3p, hsa-miR-186-5p, hsa-miR-132-3p, hsa-miR-375-3p, hsa-miR-7-5p, hsa-miR-140-3p, hsa-miR-324-5p, hsa-miR-335-5p, hsa-miR-99a-5p, hsa-miR-128-3p,
hsa-miR-342-3p, hsa-miR-103a-3p, hsa-miR-30c-5p, hsa-miR-124-3p, hsa-miR-424-5p, hsa-miR-193a-3p, hsa-miR-221-3p, hsa-miR-133b, hsa-miR-181b-5p, hsa-miR-1224-5p, hsa-miR-34b-3p, hsa-miR-99b-3p, hsa-miR-148a-3p, hsa-miR-195-5p

microRNA set: GO0018108 peptidyl tyrosine phosphorylation
